Organism: Gallus gallus
Source: Gene Ontology annotations
Aspect: molecular function
Evidence codes: IEA electronic annotation

Genes annotated directly (1):
- CYP2U1 (cytochrome P450 family 2 subfamily U member 1): enables, IEA

GO term: arachidonate omega-hydroxylase activity
Catalysis of the reaction: (5Z,8Z,11Z,14Z)-eicosatetraenoate + O2 + reduced [NADPH--hemoprotein reductase] = 20-hydroxy-(5Z,8Z,11Z,14Z)-eicosatetraenoate + H+ + H2O + oxidized [NADPH--hemoprotein reductase]. (5Z,8Z,11Z,14Z)-icosatetraenoic acid is also known as arachidonic acid is also and 20-hydroxy-(5Z,8Z,11Z,14Z)-eicosatetraenoate as 20-HETE.
Identifier: GO:0052869
Synonyms: arachidonic acid omega-hydroxylase activity; arachidonic acid:oxygen 1-oxidoreductase activity
Parent terms: is a oxidoreductase activity, acting on paired donors, with incorporation or reduction of molecular oxygen, reduced flavin or flavoprotein as one donor, and incorporation of one atom of oxygen
